Organism: Homo sapiens
Source: ChEA3 tissue library, fibroblast
Content: genes co-expressed with the factor in samples of this tissue

Co-expressed genes (300):
VRTN, SALL2, N4BP3, AIF1L, MYCN, CCDC88C, LIN28A, RIMS4, F11R, RCOR2, DENND1C, AP1M2, KCNK5, PHC1, CLDN6, CAMKV, KCNQ2, RCC2, ZIC2, GLDC, CD24, SALL4, CXADR, FGFR2, TMEM125,
IGF2BP1, SINHCAF, TENT5B, SPTBN2, LSR, BEND4, YBX2, WNK2, EPHA1, VANGL2, GPRIN2, KDF1, SEPHS1, PDZD4, TUBB2B, ZSCAN10, CNMD, COBL, CBLC, LRATD2, LARGE2, CECR2, SPINT1, MAP7, GRIK5,
CACNA1B, PRSS8, PCDH1, CGN, STK26, LIN28B, KIF21B, LRRN1, JPH1, KIF26A, NBEAL2, MAL2, CELSR3, CRIPTO, TRIM71, SLC16A1, IQGAP2, ZFP42, IGSF9B, UGT3A2, GABRB3, PRSS50, FGFR4, SYT6, SORL1,
TMEM151B, COL26A1, TC2N, ALPL, PRSS45P, ZIC3, RNF44, NKAIN1, JARID2, DSG2, HOOK1, NALF2, TUNAR, CGNL1, GALNT17, PNMA3, NMRK2, CHST4, RP5-862P8.2, NUP210, SLC7A3, CDH1, PALD1, PIM2, AFDN,
GPC4, ESRP1, PRKCQ, ADD2, IGDCC3, KLHDC7A, IGLON5, ANO9, NECTIN1, MEX3A, GRID2, PHF21B, CACNA2D2, AASS, PLA2G3, CAMSAP3, ADRA2B, TAFA4, TNFRSF8, CLDN7, ARID3B, GPR27, USP44, KDR, LPCAT1,
JPH3, CDH3, SBK1, FAM169A, CRIP3, WSCD1, PROKR1, PODXL, SMPDL3B, IGSF21, EPCAM, VASH2, SNRPN, KIRREL2, KLHL23, COL9A3, LHFPL4, ACTN3, PROM1, FGFBP3, PTPRZ1, LCK, CDK18, BNIP3P9, FOXD3,
TRIM24, UNC13A, NLGN4X, P2RY1, HCN4, ARHGAP4, TJP3, RAB11FIP4, RPS6KA1, DNMT3B, IGF2BP3, PLEKHG4B, ARHGEF16, RAC3, TTC9, SYT3, CACNG5, SEMA4D, FBN3, B4GALNT3, SEMA6A, POLR3G, ERBB2, TERF1, PALM3,
CBS, EPHX3, VWDE, ARHGAP45, CUX2, ZBED10P, GRB7, HSD11B2, LLGL2, CYP2S1, RIMS3, GCNT2, SCG3, TMEFF1, SOX13, IL17RD, MFSD6L, OTX2, LRRC61, CDC42BPG, AKAP1, GAL3ST3, TRIM28, FRAT2, PARP1,
CRYBG2, PRKCG, DSC2, ENTREP1, MBTD1, L1TD1, RP11-554D14.2, KDM1A, ADGRV1, C13orf42, CRABP1, TDRP, RBM47, ENTREP2, DUSP16, PSIP1, CARMIL2, KCNG3, ZDHHC22, CARD11, ACVR2B, HTR7, APELA, NKX1-2, EPB41,
NLN, ST14, SMARCD1, IGSF9, PRR36, FHIP1A, SLC29A1, RHPN1, AQP4, RP11-544M22.13, PRDM14, CNTNAP2, PTPN6, MARCKSL1, LY6L, GPC3, PROKR2, HTR2C, NASP, ZNF204P, NXPH2, NUP205, HMGB3, FRAS1, UNG,
NIPSNAP1, LAPTM4B, DCAF12L1, ESRP2, CALB1, LINGO1, HIC2, ST6GAL1, CTSV, PPP1R16B, PDE7A, SMO, PLPPR3, XKR7, ARFGEF3, SOX2, CAD, NUDT10, ILF3, SMARCC1, MDN1, STRBP, FXYD6, SLC2A3, HMGCR,
HSP90AB1, TCF3, CPVL, BCL9, UGP2, RBM38, EPB41L4B, GDPD2, GPC2, TAF4B, CRMP1, CHD7, SIT1, USP9X, SLC29A2, ADCY5, FZD3, ZMYM3, SALL3, RAB17, MSX2P1, CCNB1IP1, FNBP1L, MAT1A, PDE9A

Transcription factor: CBX2 (chromobox 2)
